# Etoricoxib Action Pathway

Organism: Mus musculus
Source: SMPDB, Enrichment Map gene sets
Note: members projected from human orthologs

Genes (28):
Akr1c18, Alox12, Alox12b, Alox15, Alox5, Alox8, Cbr1, Cyp2b10, Cyp2c65, Cyp2e1, Cyp2j6, Cyp2u1, Cyp4a32, Cyp4f15, Cyp4f17, Cyp4f18, Ephx2, Ggt1, Gpx1, Lta4h, Ltc4s, Prxl2b, Ptgds, Ptges, Ptgis,
Ptgs1, Ptgs2, Tbxas1

Identifier: SMP0000695
